Relations of Homo sapiens MIA2 in MSigDB transcription factor motif sets, through Pathway Commons

MIA2 has its expression controlled by CBFA2T2; CBFA2T3; CEBPA; HNF1A; IRF1; MAFG; MAX; MEF2A; MYC; MYCN; NFE2L1; NFE2L2; PAX4; PPARA; RUNX1; STAT1; STAT2; STAT5B; TEF; VSX1; ZEB1.